Organism: Danio rerio
Source: Gene Ontology annotations
Aspect: biological process
Evidence codes: IEA electronic annotation

Genes annotated directly (2):
- evla (Enah/Vasp-like a): involved in, IEA
- evlb (Enah/Vasp-like b): involved in, IEA

Further genes annotated to more specific terms (85):
- clstn3 (calsyntenin 3)
- arhgef10lb (Rho guanine nucleotide exchange factor 10 like b)
- slitrk5b (SLIT and NTRK-like family, member 5b)
- mapk8b (mitogen-activated protein kinase 8b)
- srpx2 (sushi-repeat containing protein X-linked 2)
- slitrk6 (SLIT and NTRK-like family, member 6)
- sass6 (SAS-6 centriolar assembly protein)
- rab3gap1 (RAB3 GTPase activating protein subunit 1)
- stmp1 (short transmembrane mitochondrial protein 1)
- nck1b (NCK adaptor protein 1b)
- pfn1 (profilin 1)
- zdhhc1 (zDHHC palmitoyltransferase 1)
- synpo2lb (synaptopodin 2-like b)
- brk1 (BRICK1 subunit of SCAR/WAVE actin nucleating complex)
- baiap2l2b (BAR/IMD domain containing adaptor protein 2 like 2b)
- tapt1a (transmembrane anterior posterior transformation 1a)
- clip1a (CAP-GLY domain containing linker protein 1a)
- tppp2 (tubulin polymerization-promoting protein family member 2)
- ephb3a (eph receptor B3a)
- eps8l3a (EPS8 signaling adaptor L3a)
- si:zfos-741a10.3 (si:zfos-741a10.3)
- eps8l1b (EPS8 signaling adaptor L1b)
- cnot1 (CCR4-NOT transcription complex, subunit 1)
- tncb (tenascin Cb)
- clstn2a (calsyntenin 2a)
- eps8l3b (EPS8 signaling adaptor L3b)
- slitrk2 (SLIT and NTRK-like family, member 2)
- fhod3b (formin homology 2 domain containing 3b)
- tesk1a (testis associated actin remodelling kinase 1a)
- clstn2b (calsyntenin 2b)
- tapt1b (transmembrane anterior posterior transformation 1b)
- fhod1 (formin homology 2 domain containing 1)
- vegfaa (vascular endothelial growth factor Aa)
- arhgef10 (Rho guanine nucleotide exchange factor 10)
- palm1a (paralemmin 1a)
- limk1b (LIM domain kinase 1b)
- mavs (mitochondrial antiviral signaling protein)
- fhod3a (formin homology 2 domain containing 3a)
- bicd2b (BICD cargo adaptor 2b)
- slitrk3b (SLIT and NTRK-like family, member 3b)
- cdc42ep1b (CDC42 effector protein 1b)
- slitrk4 (SLIT and NTRK-like family, member 4)
- pan2 (poly(A) specific ribonuclease subunit PAN2)
- tppp3 (tubulin polymerization-promoting protein family member 3)
- plk4 (polo-like kinase 4 (Drosophila))
- snx30 (sorting nexin family member 30)
- nrp1a (neuropilin 1a)
- cdc42ep4b (CDC42 effector protein 4b)
- lrrc4ba (leucine rich repeat containing 4Ba)
- ambra1a (autophagy and beclin 1 regulator 1a)
- palm1b (paralemmin 1b)
- synpo2b (synaptopodin 2b)
- slain2 (SLAIN family member 2)
- ripor2 (RHO family interacting cell polarization regulator 2)
- pfn2b (profilin 2b)
- baiap2l1b (BAR/IMD domain containing adaptor protein 2 like 1b)
- cfap77 (cilia and flagella associated protein 77)
- ppm1f (protein phosphatase, Mg2+/Mn2+ dependent, 1F)
- nek7 (NIMA-related kinase 7)
- cdc42ep5 (CDC42 effector protein 5)
- baiap2l1a (BAR/IMD domain containing adaptor protein 2 like 1a)
- slitrk1 (SLIT and NTRK like family member 1)
- pan3 (poly(A) specific ribonuclease subunit PAN3)
- cracd (capping protein inhibiting regulator of actin dynamics)
- lrrc4bb (leucine rich repeat containing 4Bb)
- selenow2b (selenoprotein W, 2b)
- zmynd10 (zinc finger, MYND-type containing 10)
- entr1 (endosome associated trafficking regulator 1)
- rabl3 (RAB, member of RAS oncogene family-like 3)
- lats2 (large tumor suppressor kinase 2)
- dock11 (dedicator of cytokinesis 11)
- stil (STIL centriolar assembly protein)
- wdr45 (WD repeat domain 45)
- baiap2a (BAR/IMD domain containing adaptor protein 2a)
- synpo2a (synaptopodin 2a)
- zgc:66447 (zgc:66447)
- ambra1b (autophagy and beclin 1 regulator 1b)
- tmem216 (transmembrane protein 216)
- arhgef10la (Rho guanine nucleotide exchange factor 10 like a)
- tesk1b (testis associated actin remodelling kinase 1b)
- cep120 (centrosomal protein 120)
- clstn1 (calsyntenin 1)
- cemip2 (cell migration inducing hyaluronidase 2)
- vaspb (vasodilator stimulated phosphoprotein b)
- ppp1r35 (protein phosphatase 1, regulatory subunit 35)

GO term: positive regulation of cellular component biogenesis
Any process that activates or increases the frequency, rate or extent of cellular component biogenesis, a process that results in the biosynthesis of constituent macromolecules, assembly, and arrangement of constituent parts of a cellular component.
Identifier: GO:0044089
Parent terms: is a regulation of cellular component biogenesis; is a positive regulation of cellular process
Regulates: positively regulates cellular component biogenesis
Child terms with annotated genes: positive regulation of protein-containing complex assembly (24); positive regulation of actin filament bundle assembly (15); positive regulation of plasma membrane bounded cell projection assembly (21); positive regulation of extracellular matrix assembly (1); positive regulation of cell junction assembly (18); positive regulation of organelle assembly (18)
